M1 macrophage, Lung, Undefined
Mus musculus, CellMarker 2.0

Cell Ontology: CL:0000863
Papers: RNA m6A methylation orchestrates cancer growth and metastasis via macrophage reprogramming. Nature communications 2021 (PMID 33654093)
Tissue: Lung
Condition: Undefined

Marker genes (2):
- Adgre1 (adhesion G protein-coupled receptor E1): reported as F4/80; experiment (PMID 33654093)
- Itgam (integrin alpha M): experiment (PMID 33654093)
